# GOBP_DICARBOXYLIC_ACID_TRANSPORT

Organism: Mus musculus
Source: MSigDB 2026.2.Mm, GO biological process

dicarboxylic acid transport

Members (126):
- Abat (4-aminobutyrate aminotransferase)
- Abcc1 (ATP-binding cassette, sub-family C member 1)
- Abcc2 (ATP-binding cassette, sub-family C member 2)
- Abcc5 (ATP-binding cassette, sub-family C member 5)
- Abcc8 (ATP-binding cassette, sub-family C member 8)
- Adora1 (adenosine A1 receptor)
- Adora2a (adenosine A2a receptor)
- Agxt (alanine-glyoxylate aminotransferase)
- Alb (albumin)
- Apba1 (amyloid beta precursor protein binding family A member 1)
- Arhgef11 (Rho guanine nucleotide exchange factor 11)
- Arl6ip1 (ADP-ribosylation factor-like 6 interacting protein 1)
- Arl6ip5 (ADP-ribosylation factor-like 6 interacting protein 5)
- Avp (arginine vasopressin)
- Avpr1a (arginine vasopressin receptor 1A)
- Avpr1b (arginine vasopressin receptor 1B)
- Bdnf (brain derived neurotrophic factor)
- Best1 (bestrophin 1)
- Cck (cholecystokinin)
- Cln8 (CLN8 transmembrane ER and ERGIC protein)
- Dpysl2 (dihydropyrimidinase-like 2)
- Dtnbp1 (dystrobrevin binding protein 1)
- Epm2a (epilepsy, progressive myoclonic epilepsy, type 2 gene alpha)
- Folr1 (folate receptor alpha)
- Folr2 (folate receptor beta)
- Gabbr1 (gamma-aminobutyric acid type B receptor subunit 1)
- Gfap (glial fibrillary acidic protein)
- Gipc1 (GIPC PDZ domain containing family, member 1)
- Gja1 (gap junction protein, alpha 1)
- Gnat2 (G protein subunit alpha transducin 2)
- Grik1 (glutamate receptor, ionotropic, kainate 1)
- Grin2b (glutamate receptor, ionotropic, NMDA2B (epsilon 2))
- Grm1 (glutamate receptor, metabotropic 1)
- Grm2 (glutamate receptor, metabotropic 2)
- Grm7 (glutamate receptor, metabotropic 7)
- Homer2 (homer scaffolding protein 2)
- Hrh3 (histamine receptor H3)
- Htr6 (5-hydroxytryptamine (serotonin) receptor 6)
- Il1b (interleukin 1 beta)
- Il1rn (interleukin 1 receptor antagonist)
- Itgb1 (integrin beta 1 (fibronectin receptor beta))
- Kcnj10 (potassium inwardly-rectifying channel, subfamily J, member 10)
- Kcnj8 (potassium inwardly-rectifying channel, subfamily J, member 8)
- Kcnk1 (potassium channel, subfamily K, member 1)
- Kcnk2 (potassium channel, subfamily K, member 2)
- Kmo (kynurenine 3-monooxygenase)
- Lrp2 (low density lipoprotein receptor-related protein 2)
- Lrrc8a (leucine rich repeat containing 8A VRAC subunit A)
- Lrrc8b (leucine rich repeat containing 8 family, member B)
- Lrrc8c (leucine rich repeat containing 8 family, member C)
- Lrrc8d (leucine rich repeat containing 8D)
- Lrrc8e (leucine rich repeat containing 8 family, member E)
- Myo6 (myosin VI)
- Nf1 (neurofibromin 1)
- Npy5r (neuropeptide Y receptor Y5)
- Nr3c1 (nuclear receptor subfamily 3, group C, member 1)
- Ntrk2 (neurotrophic tyrosine kinase, receptor, type 2)
- Ntsr1 (neurotensin receptor 1)
- P2rx7 (purinergic receptor P2X, ligand-gated ion channel, 7)
- Pak1 (p21 (RAC1) activated kinase 1)
- Per2 (period circadian clock 2)
- Pianp (PILR alpha associated neural protein)
- Prkcd (protein kinase C, delta)
- Prkg1 (protein kinase, cGMP-dependent, type I)
- Psen1 (presenilin 1)
- Ptger2 (prostaglandin E receptor 2 (subtype EP2))
- Ptgs2 (prostaglandin-endoperoxide synthase 2)
- Rab3gap1 (RAB3 GTPase activating protein subunit 1)
- Septin2 (septin 2)
- Slc12a2 (solute carrier family 12, member 2)
- Slc13a2 (solute carrier family 13 (sodium-dependent dicarboxylate transporter), member 2)
- Slc13a3 (solute carrier family 13 (sodium-dependent dicarboxylate transporter), member 3)
- Slc13a5 (solute carrier family 13 (sodium-dependent citrate transporter), member 5)
- Slc16a1 (solute carrier family 16 (monocarboxylic acid transporters), member 1)
- Slc17a6 (solute carrier family 17 (sodium-dependent inorganic phosphate cotransporter), member 6)
- Slc17a7 (solute carrier family 17 (sodium-dependent inorganic phosphate cotransporter), member 7)
- Slc17a8 (solute carrier family 17 (sodium-dependent inorganic phosphate cotransporter), member 8)
- Slc19a1 (solute carrier family 19 (folate transporter), member 1)
- Slc1a1 (solute carrier family 1 (neuronal/epithelial high affinity glutamate transporter, system Xag), member 1)
- Slc1a2 (solute carrier family 1 (glial high affinity glutamate transporter), member 2)
- Slc1a3 (solute carrier family 1 (glial high affinity glutamate transporter), member 3)
- Slc1a4 (solute carrier family 1 (glutamate/neutral amino acid transporter), member 4)
- Slc1a5 (solute carrier family 1 (neutral amino acid transporter), member 5)
- Slc1a6 (solute carrier family 1 (high affinity aspartate/glutamate transporter), member 6)
- Slc1a7 (solute carrier family 1 (glutamate transporter), member 7)
- Slc22a6 (solute carrier family 22 (organic anion transporter), member 6)
- Slc22a7 (solute carrier family 22 (organic anion transporter), member 7)
- Slc25a1 (solute carrier family 25 (mitochondrial carrier, citrate transporter), member 1)
- Slc25a10 (solute carrier family 25 (mitochondrial carrier, dicarboxylate transporter), member 10)
- Slc25a11 (solute carrier family 25 (mitochondrial carrier oxoglutarate carrier), member 11)
- Slc25a12 (solute carrier family 25 (mitochondrial carrier, Aralar), member 12)
- Slc25a13 (solute carrier family 25 (mitochondrial carrier, adenine nucleotide translocator), member 13)
- Slc25a18 (solute carrier family 25 (mitochondrial carrier), member 18)
- Slc25a21 (solute carrier family 25 (mitochondrial oxodicarboxylate carrier), member 21)
- Slc25a22 (solute carrier family 25 (mitochondrial carrier, glutamate), member 22)
- Slc25a32 (solute carrier family 25, member 32)
- Slc26a1 (solute carrier family 26 (sulfate transporter), member 1)
- Slc26a10 (solute carrier family 26, member 10)
- Slc26a11 (solute carrier family 26, member 11)
- Slc26a2 (solute carrier family 26 (sulfate transporter), member 2)
- Slc26a3 (solute carrier family 26, member 3)
- Slc26a4 (solute carrier family 26, member 4)
- Slc26a5 (solute carrier family 26, member 5)
- Slc26a6 (solute carrier family 26, member 6)
- Slc26a7 (solute carrier family 26, member 7)
- Slc26a8 (solute carrier family 26, member 8)
- Slc26a9 (solute carrier family 26, member 9)
- Slc38a2 (solute carrier family 38, member 2)
- Slc38a6 (solute carrier family 38, member 6)
- Slc3a1 (solute carrier family 3, member 1)
- Slc46a1 (solute carrier family 46, member 1)
- Slc7a11 (solute carrier family 7 (cationic amino acid transporter, y+ system), member 11)
- Slc7a13 (solute carrier family 7, (cationic amino acid transporter, y+ system) member 13)
- Slco1b2 (solute carrier organic anion transporter family, member 1b2)
- Snap25 (synaptosomal-associated protein 25)
- Snca (synuclein, alpha)
- Stxbp1 (syntaxin binding protein 1)
- Syt4 (synaptotagmin IV)
- Tnf (tumor necrosis factor)
- Trh (thyrotropin releasing hormone)
- Trpv1 (transient receptor potential cation channel, subfamily V, member 1)
- Ttyh1 (tweety family member 1)
- Ttyh2 (tweety family member 2)
- Ttyh3 (tweety family member 3)
- Ucp2 (uncoupling protein 2 (mitochondrial, proton carrier))
- Vps54 (VPS54 GARP complex subunit)

Exact source: GO:0006835
